Tcfcp2l1 (mouse)
Mus musculus, Enrichr library TRANSFAC and JASPAR PWMs

Set type: genes with a predicted binding motif of a transcription factor near the promoter
Resource: http://jaspar.genereg.net/html/DOWNLOAD/

Genes (17):
4930526I15Rik, Atp6v0a2, Bcorl1, Ccl28, Dscam, Lcp2, Noct, Pou3f1, Prss35, Rn4.5s, Snord116, Snord116l1, Snord116l2, Mucl2, Tbkbp1, Tshz3, Vamp7
